Curated Gene Ontology annotations of one organism
Evidence codes: EXP inferred from experiment; IDA direct assay

cytoophidium (cellular component, GO:0097268)
- pyrG (CTP synthase): located in, IDA PMID:32507415

cytoplasm (cellular component, GO:0005737)
- pyrG: located in, EXP PMID:32507415

plasma membrane (cellular component, GO:0005886)
- slg1 (Cell surface glycoprotein 1): located in, EXP PMID:26170448
- slg2 (Cell surface glycoprotein 2): located in, EXP PMID:26170448

Organism: Haloarcula hispanica ATCC 33960
